type 2 angiotensin receptor binding (GO:0031703)
Homo sapiens, miEAA, GO Annotations indirect mature

microRNAs (1):
hsa-miR-26b-5p
